Therapeutic Target Database, clinical trial target

Drugs by highest clinical status
Phase 2: CVBT-141H (modulator)
Discontinued in Phase 3: Riferminogene pecaplasmid (modulator)
Investigative: Naphthalene Trisulfonate (inhibitor); 5-AMINO-NAPHTALENE-2-MONOSULFONATE (inhibitor); Sucrose Octasulfate (inhibitor); O2-Sulfo-Glucuronic Acid (inhibitor); N,O6-Disulfo-Glucosamine (inhibitor); Formic Acid (inhibitor)

Function: Functions as potent mitogen in vitro. Acts as a ligand for FGFR1 and integrins. Binds to FGFR1 in the presence of heparin leading to FGFR1 dimerization and activation via sequential autophosphorylation on tyrosine residues which act as docking sites for interacting proteins, leading to the activation of several signaling cascades. Binds to integrin ITGAV:ITGB3. Its binding to integrin, subsequent ternary complex formation with integrin and FGFR1, and the recruitment of PTPN11 to the complex are essential for FGF1 signaling. Induces the phosphorylation and activation of FGFR1, FRS2, MAPK3/ERK1, MAPK1/ERK2 and AKT1. Can induce angiogenesis. Plays an important role in the regulation of cell survival, cell division, angiogenesis, cell differentiation and cell migration.
Class: Growth factor
Synonyms: HBGF-1; Fibroblast growth factor 1; FGFA; FGF-1; Endothelial cell growth factor; ECGF-beta; ECGF; Beta-endothelial cell growth factor; Acidic fibroblast growth factor; AFGF
Gene: FGF1
Target: Heparin-binding growth factor 1 (FGF1)
